GO term: glutamine-tRNA ligase activity
Species: Arabidopsis thaliana
Database: Gene Ontology annotations
Description: Catalysis of the reaction: ATP + L-glutamine + tRNA(Gln) = AMP + diphosphate + L-glutaminyl-tRNA(Gln).
Identifier: GO:0004819
Synonyms: glutaminyl-tRNA synthetase activity
Parent terms: is a aminoacyl-tRNA ligase activity
Aspect: molecular function
Evidence codes: IBA biological aspect of ancestor; IEA electronic annotation; ISS sequence or structural similarity

Genes annotated directly (2):
- AT5G19720 (Ribosomal protein L25/Gln-tRNA synthetase, anti-codon-binding domain-containing protein): enables, IEA
- OVA9 (glutamine-tRNA ligase, putative / glutaminyl-tRNA synthetase, putative / GlnRS): enables, IEA; ISS; IBA; ISS PMID:16297076
